Organism: Saccharomyces cerevisiae
Source: YeastEnrichr library GO Biological Process 2018
Set type: genes annotated to a Gene Ontology biological process

Genes (13):
- BDF1 (chromatin-binding protein BDF1)
- CTI6 (Cti6p)
- DEP1 (Rpd3L histone deacetylase complex subunit DEP1)
- FKH1 (forkhead family transcription factor FKH1)
- FKH2 (forkhead family transcription factor FKH2)
- PHO23 (Pho23p)
- RPD3 (histone deacetylase RPD3)
- RXT2 (Rxt2p)
- SAP30 (Sap30p)
- SDS3 (Sds3p)
- SIN3 (transcriptional regulator SIN3)
- WTM1 (transcriptional modulator)
- WTM2 (transcriptional modulator)

Set: regulation of chromatin silencing at silent mating-type cassette (GO:0090054)
